Organism: Danio rerio
Source: Gene Ontology annotations
Aspect: biological process
Evidence codes: IDA direct assay; IMP mutant phenotype

Genes annotated directly (3):
- nme3 (NME/NM23 nucleoside diphosphate kinase 3): acts upstream of or within, IMP PMID:27927712
- mrap (melanocortin 2 receptor accessory protein): acts upstream of or within, IDA PMID:20138960
- mrap2b (melanocortin 2 receptor accessory protein 2b): acts upstream of or within, IMP PMID:23869017

GO term: positive regulation of adenylate cyclase-activating G protein-coupled receptor signaling pathway
Any process that activates or increases the frequency, rate or extent of an adenylate cyclase-activating G protein-coupled receptor signaling pathway.
Identifier: GO:0106071
Synonyms: positive regulation of adenylate cyclase-activating G-protein coupled receptor signaling pathway
Parent terms: is a positive regulation of G protein-coupled receptor signaling pathway; is a regulation of adenylate cyclase-activating G protein-coupled receptor signaling pathway
Regulates: positively regulates adenylate cyclase-activating G protein-coupled receptor signaling pathway
